aseptic meningitis
Homo sapiens, Rat Genome Database disease ontology annotations

A meningitis that is characterized by meningeal inflammation not caused by an identifiable bacterial pathogen in the cerebrospinal fluid. A large majority of them are caused by enteroviruses.

Identifier: DOID:12157
Synonyms: acute aseptic meningitis
Parent terms: is a meningitis
Evidence codes: EXP inferred from experiment

Genes annotated directly (2):
- ALB (albumin): EXP from CTD PMID:5108595
- IL6 (interleukin 6): EXP from CTD PMID:10888991
